GO term: GTP-dependent protein binding
Species: Sus scrofa
Database: Gene Ontology annotations
Description: Binding to a protein or protein complex when at least one of the interacting partners is in the GTP-bound state.
Identifier: GO:0030742
Parent terms: is a protein binding
Aspect: molecular function
Evidence codes: IEA electronic annotation

Genes annotated directly: enables, IEA (12):
- RAB3A (RAB3A, member RAS oncogene family)
- AP1G1 (adaptor related protein complex 1 subunit gamma 1)
- RAB5B (RAB5B, member RAS oncogene family)
- RAB32 (RAB32, member RAS oncogene family)
- RAB38 (RAB38, member RAS oncogene family)
- RAB3D (RAB3D, member RAS oncogene family)
- RAPGEF6 (Rap guanine nucleotide exchange factor 6)
- AP3B1 (adaptor related protein complex 3 subunit beta 1)
- EXOC2 (exocyst complex component 2)
- FGD4 (FYVE, RhoGEF and PH domain containing 4)
- CDC42 (cell division cycle 42)
- EEA1 (early endosome antigen 1)
